# OPROZOMIB

Organism: Homo sapiens
Source: DGIdb

Targets (39):
- PSMD13 (proteasome 26S subunit, non-ATPase 13): inhibitor; ChEMBL
- PSMB8 (proteasome 20S subunit beta 8): inhibitor; ChEMBL
- ADRM1 (ADRM1 26S proteasome ubiquitin receptor): inhibitor; ChEMBL
- PSMB5 (proteasome 20S subunit beta 5): inhibitor; ChEMBL, GuideToPharmacology, TdgClinicalTrial
- PSMB10 (proteasome 20S subunit beta 10): inhibitor; ChEMBL
- PSMB9 (proteasome 20S subunit beta 9): inhibitor; ChEMBL
- SEM1 (SEM1 26S proteasome subunit): inhibitor; ChEMBL
- PSMD1 (proteasome 26S subunit, non-ATPase 1): inhibitor; ChEMBL, TdgClinicalTrial
- PSMB1 (proteasome 20S subunit beta 1): inhibitor; ChEMBL, TdgClinicalTrial
- PSMD14 (proteasome 26S subunit, non-ATPase 14): inhibitor; ChEMBL
- PSMA5 (proteasome 20S subunit alpha 5): inhibitor; ChEMBL
- PSMA1 (proteasome 20S subunit alpha 1): inhibitor; ChEMBL
- PSMD3 (proteasome 26S subunit, non-ATPase 3): inhibitor; ChEMBL
- PSMB11 (proteasome subunit beta 11): inhibitor; ChEMBL
- PSMA2 (proteasome 20S subunit alpha 2): inhibitor; ChEMBL
- PSMC1 (proteasome 26S subunit, ATPase 1): inhibitor; ChEMBL
- PSMD6 (proteasome 26S subunit, non-ATPase 6): inhibitor; ChEMBL
- PSMA7 (proteasome 20S subunit alpha 7): inhibitor; ChEMBL
- PSMD12 (proteasome 26S subunit, non-ATPase 12): inhibitor; ChEMBL
- PRB2 (proline rich protein BstNI subfamily 2): TTD
- PSMD2 (proteasome 26S subunit ubiquitin receptor, non-ATPase 2): inhibitor; ChEMBL, TdgClinicalTrial
- PSMA4 (proteasome 20S subunit alpha 4): inhibitor; ChEMBL
- PSMC5 (proteasome 26S subunit, ATPase 5): inhibitor; ChEMBL
- PSMB7 (proteasome 20S subunit beta 7): inhibitor; ChEMBL
- PSMC2 (proteasome 26S subunit, ATPase 2): inhibitor; ChEMBL
- PSMA3 (proteasome 20S subunit alpha 3): inhibitor; ChEMBL
- PSMD4 (proteasome 26S subunit ubiquitin receptor, non-ATPase 4): inhibitor; ChEMBL
- PSMC6 (proteasome 26S subunit, ATPase 6): inhibitor; ChEMBL
- PSMB6 (proteasome 20S subunit beta 6): inhibitor; ChEMBL
- PSMD8 (proteasome 26S subunit, non-ATPase 8): inhibitor; ChEMBL
- PSMD7 (proteasome 26S subunit, non-ATPase 7): inhibitor; ChEMBL
- PSMC4 (proteasome 26S subunit, ATPase 4): inhibitor; ChEMBL
- PSMA8 (proteasome 20S subunit alpha 8): inhibitor; ChEMBL
- PSMC3 (proteasome 26S subunit, ATPase 3): inhibitor; ChEMBL
- PSMB3 (proteasome 20S subunit beta 3): inhibitor; ChEMBL
- PSMA6 (proteasome 20S subunit alpha 6): inhibitor; ChEMBL
- PSMB4 (proteasome 20S subunit beta 4): inhibitor; ChEMBL
- PSMB2 (proteasome 20S subunit beta 2): inhibitor; ChEMBL, TdgClinicalTrial
- PSMD11 (proteasome 26S subunit, non-ATPase 11): inhibitor; ChEMBL
